Organism: Homo sapiens
Source: Enrichr library PFOCR Pathways 2023
Set type: genes read from a pathway figure of a published paper
Resource: https://pfocr.wikipathways.org/

Genes (9):
CAT CD28 CD4 CDK2 MTOR PTEN SKP2 SYK VAV1

Gene set: PMC5763539 F4
Study: PMC5763539
